Organism: Homo sapiens
Source: GTRD 20.06
Method: at least one ChIP-seq meta-cluster of the factor in the promoter, -1000 to +100 bp from the transcription start site

Bound genes (9):
ALOX12B CASC3 AL033543.1 STAT6 ENSG00000214999 AC022146.2 LINC01623 PER3 ENSG00000225760

Factor: ZNF416 (zinc finger protein 416)
